Transcription factor: ZFAT (zinc finger and AT-hook domain containing)
Species: Homo sapiens
Database: ChEA3 tissue library, lymphatic
Content: genes co-expressed with the factor in samples of this tissue

Co-expressed genes (300):
LIMD1 GANC HLA-L LRRC37BP1 RP11-504P24.3 CCDC200 PDPK2P ZNF761 PPP1R9B ROCK1 ZNF765 TAF1 TMC3 POLR1HASP TMEM260 INSL6 DET1 RP11-458D21.5 HNRNPU RBBP4P2 AC098826.5 KCNJ13 CC2D2B LINC01347 SLC68A1
RBM4B RP11-50E11.2 NPPA GNRHR BRI3BP AC007272.3 SPOPL CCDC192 ZFP90 CCDC180 RP11-177B4.1 RP11-894J14.5 AC004381.8 RP11-55J15.2 RPL23AP34 TPTE2P2 ZCCHC18 OR2A1 CTD-2666L21.1 AC010980.2 FBXO24 GPR79P SDHAP1 LINC00680 CECR7
RP11-403I13.4 PRSS51 BMS1 RP3-461F17.3 CCDC196 PSPC1P1 RP11-23J9.7 RP11-236F9.2 AC000095.12 ADRB3 PKD1L3 AC096579.13 PFN1P6 RP11-574E24.3 TAOK1 RP11-403I13.9 EIF4ENIF1 RP11-104G3.2 RP11-381O7.3 SEC22B AGAP5 ANKRD20A5P RPS21P4 RP11-23J9.6 OR5BK1P
CSNK1G1 BMS1P4 CCDC32 PPP1R2P1 ZNF785 RP11-495P10.10 DDN SEPTIN14P19 TAB3 INHCAP HCG27 PFN1P3 AC010547.9 RP11-69H7.2 XXBAC-BPG181B23.6 RP11-74M13.5 THUMPD3 XX-FW81066F1.2 SUGT1P3 RPL23AP87 GLUD1P2 AF011889.5 ERVMER34-1 LINC00674 INCA1
RP11-113C12.4 ST3GAL1P1 XXBAC-BPG32J3.20 GAPDHS SLC9A7 ZNF154 STRIP1 ZBED1 RP13-210D15.9 RP11-84A14.6 C16orf82 FER1L5 CREB1 MRPL35P3 CR848007.2 AC016582.2 HAPSTR1 RP11-266K4.1 RBM12B CCDC150P1 OR2C3 RNY4P13 RRN3P2 JRK TMEM191C
FDPSP7 ALX3 BP-2171C21.2 ADAM20P1 RP11-505K9.4 GTF2IP12 ZNF518A RP11-402G3.3 VMA12 ZNF710 USP3 PRM2 AC009120.3 H3P4 MATN1 CST13P C3orf38 RP11-382B18.5 TUBA3C RP11-453E17.3 PARGP1 CSPG4P5 CH17-472G23.2 KIAA0040 UBXN8
SCAMP1 CXorf51B AC093642.5 ZC3H10 RP11-756A22.7 YTHDF3 RP1-283E3.4 ZBTB45 CYP4F25P PDZK1P1 AC025263.3 RP11-244E17.1 RP11-407P15.1 SMIM8 ULK4P2 VPS11 AGAP4 ADAM7 DMAC2L R3HDM2 RP11-553K23.2 RP11-262H14.11 SUGT1 PDPR RP11-211N8.3
ZFP92 PARG RP11-295P9.13 RP13-33H18.1 ANKRD18DP ZNF550 TRGV1 DEFB109A RP11-690I21.3 KCTD11 AMZ1 RP11-1036E20.7 FTCDNL1 DEFB109D RP11-43F13.1 KIF27 LASP1NB RP5-937E21.8 C6orf47 FBXW8 MGAT2 SMURF2P1 TPTE RP11-250H24.2 KHDRBS2
IL9RP3 RP11-496H1.1 TP53TG3D SLC30A5 PPP1R2 CATSPERZ HCG22 NUPR2 ALG1L2 E2F4 ANKRD18CP BMS1P21 DCP1A RP1-152L7.5 RP11-402G3.5 CCDC197 CD99P1 RPL23AP1 ARMH4 RP4-758J24.4 HSFY2 SLC25A51 RP11-574K11.31 RP5-1173I20.1 RP11-474N8.9
GCSHP3 C10orf143 SULT1A2 H2BC1 GS1-114I9.3 RFX4 TBC1D14 PPP1R2B EAF1 OR2A9P RP11-108M9.5 GHRL RP11-111F5.5 GFOD3P RP11-369J21.13 TMEM191B RP11-113D6.10 BEND3P1 AC007875.2 RP11-755J8.1 FAM91A1 RP11-27I1.4 NBPF1 RP11-141C7.2 SERGEF
RAB11FIP2 LRRC7 RP11-697N18.3 RP11-1223D19.1 FRG2KP RAB28P5 AL365273.1 PDXDC2P RP11-343C2.7 CASP8AP2 RP11-795F19.5 PFN1P4 ABHD16A TSTD3P NOL12 GS1-259H13.13 TRPC5OS AC005779.2 OR7E47P ESRRAP2 SLC71A3P RP11-6L6.2 RP11-213G2.1 ABO RP11-6B6.3
RP3-511B24.5 ADPRHL1 RP11-249L12.1 OR7E12P ANKRD20A1 ZNF605 CSPG4P10 PDPK1 SRGAP2 RP11-274B21.2 RP11-322N21.2 ZNRF2P2 TSSK1B ATE1OSP MICE RP11-723O4.3 WASHC2EP CAPN3 DCAF8L2 REP15 SEPTIN7P6 RP11-231C14.6 WDR77 ZNF345 NKAPP1
